chorio-allantoic fusion
Bos taurus, Gene Ontology annotations

The cell-cell adhesion process in which the cells of the chorion fuse to the cells of the allantois.

Identifier: GO:0060710
Parent terms: is a cell-cell adhesion; part of labyrinthine layer morphogenesis
Aspect: biological process
Evidence codes: IEA electronic annotation

Genes annotated directly (1):
- BMP7 (bone morphogenetic protein 7): involved in, IEA
